GO term: positive regulation of cell population proliferation
Species: Danio rerio
Database: Gene Ontology annotations
Description: Any process that activates or increases the rate or extent of cell proliferation.
Identifier: GO:0008284
Synonyms: up regulation of cell proliferation; up-regulation of cell proliferation; upregulation of cell proliferation
Parent terms: is a regulation of cell population proliferation; is a positive regulation of cellular process
Regulates: positively regulates cell population proliferation
Child terms with annotated genes: positive regulation of mesenchymal cell proliferation (1); positive regulation of epithelial cell proliferation (10); positive regulation of cardiac muscle cell proliferation (2); positive regulation of glial cell proliferation (1); positive regulation of leukocyte proliferation (3); positive regulation of secondary heart field cardioblast proliferation (1); positive regulation of chondrocyte proliferation (1); positive regulation of neural precursor cell proliferation (3); positive regulation of stem cell proliferation (1)
Aspect: biological process
Evidence codes: IBA biological aspect of ancestor; IDA direct assay; IEA electronic annotation; IGI genetic interaction; IMP mutant phenotype; ISS sequence or structural similarity

Genes annotated directly (9):
- fgf19 (fibroblast growth factor 19): acts upstream of or within, IMP PMID:16256099 | involved in, IBA
- fgf1a (fibroblast growth factor 1a): involved in, ISS; IBA
- gata3 (GATA binding protein 3): involved in, IMP (results in division of blastemal cell; occurs in caudal fin) PMID:23168169; IMP (results in division of forebrain radial glial cell; occurs in telencephalon; results in determination of neural stem cell) PMID:23168169
- igf1 (insulin like growth factor 1): acts upstream of or within, IDA
- mib1 (MIB E3 ubiquitin protein ligase 1): acts upstream of or within, IGI with ZFIN:ZDB-GENO-050811-1, ZFIN:ZDB-GENO-980202-1107 PMID:15944187
- naa35 (N-alpha-acetyltransferase 35, NatC auxiliary subunit): acts upstream of or within, IMP PMID:16484612
- pax6a (paired box 6a): involved in, IMP (results in division of retinal progenitor cell; occurs in inner plexiform layer of retina) PMID:20152834
- tcf7l1a (transcription factor 7 like 1a): acts upstream of or within, IGI with ZFIN:ZDB-MRPHLNO-070604-3, ZFIN:ZDB-MRPHLNO-080717-2 PMID:19176587 | involved in, IEA
- tcf7l1b (transcription factor 7 like 1b): acts upstream of or within, IGI with ZFIN:ZDB-MRPHLNO-070604-3, ZFIN:ZDB-MRPHLNO-080717-2 PMID:19176587 | involved in, IEA

Genes annotated directly: involved in, IBA (30):
fgfr4, pdgfc, kdrl, nras, rtkn2, myca, kdr, mycb, epgn, csf1ra, fgf3, kras, btc, flt4, lifra, prlra, meis2a, kita, il11b, fgf17, prlrb, fgf16, csf1rb, fgf8b, kitb,
pdgfra, fgf8a, pdgfbb, tsc22d1, si:ch211-167j9.5

Genes annotated directly: involved in, IEA; IBA (4):
- fgfr2 (fibroblast growth factor receptor 2)
- fgfr1a (fibroblast growth factor receptor 1a)
- fgfr1b (fibroblast growth factor receptor 1b)
- fgfr3 (fibroblast growth factor receptor 3)

Genes annotated directly: involved in, IEA (7):
- clcf1 (cardiotrophin like cytokine factor 1)
- jak3 (Janus kinase 3 (a protein tyrosine kinase, leukocyte))
- lrrc14b (leucine rich repeat containing 14B)
- ptk2ab (protein tyrosine kinase 2ab)
- ptk2ba (protein tyrosine kinase 2 beta, a)
- tcf7 (transcription factor 7)
- tcf7l2 (transcription factor 7 like 2)

Genes annotated directly: involved in, IBA; IEA (4):
il11a, pdgfaa, pdgfrb, tgfa

Genes annotated directly: involved in, ISS (6):
- cops9 (COP9 signalosome subunit 9)
- garem1 (GRB2 associated regulator of MAPK1 subtype 1)
- cnot7 (CCR4-NOT transcription complex, subunit 7)
- tipin (timeless interacting protein)
- helz (helicase with zinc finger)
- emp2 (epithelial membrane protein 2)

Further genes annotated to more specific terms (23):
aplnra, kdm1a, aplnrb, vegfaa, gper1, tpd52, tbx1, extl3, gdf2, si:ch73-383l1.1, c5ar1, gpr183a, cpt1b, hdac1, atg13, saal1, sash3, gpr183b, apela, erbb3a, barx1, nes, stat3
